GO term: positive regulation of T cell tolerance induction
Species: Candida albicans SC5314
Database: Gene Ontology annotations
Description: Any process that activates or increases the frequency, rate, or extent of T cell tolerance induction.
Identifier: GO:0002666
Synonyms: positive regulation of T lymphocyte tolerance induction; positive regulation of T-cell tolerance induction; positive regulation of T-lymphocyte tolerance induction; up regulation of T cell tolerance induction; up-regulation of T cell tolerance induction; upregulation of T cell tolerance induction
Parent terms: is a positive regulation of tolerance induction; is a regulation of T cell tolerance induction
Regulates: positively regulates T cell tolerance induction
Aspect: biological process
Evidence codes: IGI genetic interaction; IMP mutant phenotype

Genes annotated directly (1):
- RIM101 (alkaline-responsive transcriptional regulator): acts upstream of or within, IGI PMID:10848590; IMP PMID:10848590
